# PMC5693957-41467 2017 1571 MOESM5 ESM.xlsx-Supp Table 3-Supplementary Data 3 Up And Down-Regulated Genes In TH1 17 Cells Compared To TH17 Cells

Organism: Homo sapiens
Source: Enrichr library Rummagene signatures
Set type: gene sets mined from supplementary tables of open-access papers
Resource: https://rummagene.com/

Labelled up (64):
- ABTB2 (ankyrin repeat and BTB domain containing 2)
- AHI1 (Abelson helper integration site 1)
- AHR (aryl hydrocarbon receptor)
- ANTXR2 (ANTXR cell adhesion molecule 2)
- CBLB (Cbl proto-oncogene B)
- CCL18 (C-C motif chemokine ligand 18)
- CCL3 (C-C motif chemokine ligand 3)
- CCL3L1 (C-C motif chemokine ligand 3 like 1)
- CCL3L3 (C-C motif chemokine ligand 3 like 3)
- CCL4 (C-C motif chemokine ligand 4)
- CCL4L1 (C-C motif chemokine ligand 4 like 1)
- CCL4L2 (C-C motif chemokine ligand 4 like 2)
- CCL5 (C-C motif chemokine ligand 5)
- CCR4 (C-C motif chemokine receptor 4)
- CCR6 (C-C motif chemokine receptor 6)
- CD226 (CD226 molecule)
- CD6 (CD6 molecule)
- CD7 (CD7 molecule)
- CSF2 (colony stimulating factor 2)
- CTLA4 (cytotoxic T-lymphocyte associated protein 4)
- CTPS1 (CTP synthase 1)
- CXCR3 (C-X-C motif chemokine receptor 3)
- DUSP5 (dual specificity phosphatase 5)
- EGR3 (early growth response 3)
- EPSTI1 (epithelial stromal interaction 1)
- FASLG (Fas ligand)
- GZMB (granzyme B)
- GZMH (granzyme H)
- HSPH1 (heat shock protein family H (Hsp110) member 1)
- IFNG (interferon gamma)
- IFNGR2 (interferon gamma receptor 2)
- IGSF3 (immunoglobulin superfamily member 3)
- IL17F (interleukin 17F)
- IL1R1 (interleukin 1 receptor type 1)
- IL2 (interleukin 2)
- IL22 (interleukin 22)
- IL23R (interleukin 23 receptor)
- IL3 (interleukin 3)
- IRF1 (interferon regulatory factor 1)
- IRF8 (interferon regulatory factor 8)
- KLF5 (KLF transcription factor 5)
- LDHA (lactate dehydrogenase A)
- LEF1 (lymphoid enhancer binding factor 1)
- MALT1 (MALT1 paracaspase)
- NAMPT (nicotinamide phosphoribosyltransferase)
- NETO2 (neuropilin and tolloid like 2)
- NFATC3 (nuclear factor of activated T cells 3)
- NFIL3 (nuclear factor, interleukin 3 regulated)
- NOTCH1 (notch receptor 1)
- NTRK2 (neurotrophic receptor tyrosine kinase 2)
- PRDM1 (PR/SET domain 1)
- REL (REL proto-oncogene, NF-kB subunit)
- RGS2 (regulator of G protein signaling 2)
- RORC (RAR related orphan receptor C)
- RPS25 (ribosomal protein S25)
- SLAMF1 (signaling lymphocytic activation molecule family member 1)
- SLC6A4 (solute carrier family 6 member 4)
- SOCS3 (suppressor of cytokine signaling 3)
- STAT1 (signal transducer and activator of transcription 1)
- STAT4 (signal transducer and activator of transcription 4)
- STAT6 (signal transducer and activator of transcription 6)
- TBX21 (T-box transcription factor 21)
- TGFB1 (transforming growth factor beta 1)
- TNFSF14 (TNF superfamily member 14)

Study: PMC5693957
